glutamine synthetase activity
Macaca mulatta, Gene Ontology annotations

Catalysis of the reaction: ATP + L-glutamate + NH4+ = ADP + H+ + L-glutamine + phosphate.

Identifier: GO:0004356
Synonyms: glutamate-ammonia ligase activity
Parent terms: is a ammonia ligase activity
Aspect: molecular function
Evidence codes: IBA biological aspect of ancestor; IEA electronic annotation

Genes annotated directly (2):
- LGSN (lengsin, lens protein with glutamine synthetase domain): enables, IEA
- GLUL (glutamate-ammonia ligase): enables, IEA; IBA

Shown not to apply (1):
- LGSN : enables, IBA
